Disease: Bardet-Biedl syndrome 12
Species: Homo sapiens
Database: Alliance of Genome Resources disease annotations
Description: A Bardet-Biedl syndrome that has material basis in homozygous or compound heterozygous mutation in the BBS12 gene on chromosome 4q27.
Identifier: DOID:0110134
Synonyms: Bardet-Biedl syndrome type 12; BBS12; BBS12-related ciliopathy; BBS12-related condition
Parent terms: is a Bardet-Biedl syndrome
Evidence codes: IAGP association of genotype and phenotype

Associated genes (1):
- BBS12 (Bardet-Biedl syndrome 12): implicated, IAGP
